Gene list: bitter taste receptor activity
Species: Homo sapiens
Database: Harmonizome dataset GO Molecular Function Annotations 2015
Description: Combining with soluble bitter compounds to initiate a change in cell activity. These receptors are responsible for the sense of bitter taste. (Gene Ontology, GO_0033038)
Link: http://amigo.geneontology.org/amigo/term/GO:0033038
Set type: molecular function

Genes (21):
TAS2R46 TAS2R39 TAS2R4 TAS2R30 TAS2R19 TAS2R8 TAS2R1 TAS2R38 TAS2R60 TAS2R43 TAS2R10 TAS2R50 TAS2R7 TAS2R5 TAS2R14 TAS2R40 TAS2R41 TAS2R13 TAS2R16 TAS2R31 TAS2R3
